mmu-miR-195
Mus musculus, miRecords validated targets

Validated targets (1):
- Chek1 (checkpoint kinase 1): PMID 21778430
